Organism: Caenorhabditis elegans
Source: Gene Ontology annotations
Aspect: molecular function
Evidence codes: IBA biological aspect of ancestor; IEA electronic annotation

Genes annotated directly (1):
- prps-1 (ribose-phosphate diphosphokinase): enables, IEA; IBA

GO term: ribose phosphate diphosphokinase activity
Catalysis of the reaction: D-ribose 5-phosphate + ATP = 5-phospho-alpha-D-ribose 1-diphosphate + AMP + 2 H+.
Identifier: GO:0004749
Synonyms: ribose-phosphate pyrophosphokinase activity
Parent terms: is a diphosphotransferase activity
